# Male Sterility

Organism: Homo sapiens
Source: Harmonizome dataset DisGeNET Gene-Phenotype Associations
Set type: phenotype
Association: gene-phenotype associations curated from genetic association studies
Measurement: genetic association by data aggregation from genome-wide association and other genetic association studies

Genes (56):
- DDX3Y (DEAD-box helicase 3 Y-linked)
- POLG (DNA polymerase gamma, catalytic subunit)
- DNAAF4 (dynein axonemal assembly factor 4)
- USP9Y (ubiquitin specific peptidase 9 Y-linked)
- NANOS2 (nanos C2HC-type zinc finger 2)
- TAS1R3 (taste 1 receptor member 3)
- PON1 (paraoxonase 1)
- SELENOP (selenoprotein P)
- DAZ2 (deleted in azoospermia 2)
- HOXD11 (homeobox D11)
- TP53 (tumor protein p53)
- TDRD7 (tudor domain containing 7)
- AR (androgen receptor)
- CST8 (cystatin 8)
- ENO1 (enolase 1)
- TSPY1 (testis specific protein Y-linked 1)
- RAD23B (RAD23 nucleotide excision repair protein B)
- CYP1A1 (cytochrome P450 family 1 subfamily A member 1)
- LHCGR (luteinizing hormone/choriogonadotropin receptor)
- MDM2 (MDM2 proto-oncogene)
- DAZ3 (deleted in azoospermia 3)
- AHR (aryl hydrocarbon receptor)
- BAX (BCL2 associated X, apoptosis regulator)
- MTR (5-methyltetrahydrofolate-homocysteine methyltransferase)
- KMT2D (lysine methyltransferase 2D)
- MTHFR (methylenetetrahydrofolate reductase)
- LDHC (lactate dehydrogenase C)
- BCL2 (BCL2 apoptosis regulator)
- ALDH2 (aldehyde dehydrogenase 2 family member)
- OGG1 (8-oxoguanine DNA glycosylase)
- ELOVL2 (ELOVL fatty acid elongase 2)
- GNRH1 (gonadotropin releasing hormone 1)
- CDC14A (cell division cycle 14A)
- RBMY1A1 (RNA binding motif protein Y-linked family 1 member A1)
- CYP17A1 (cytochrome P450 family 17 subfamily A member 1)
- ESR1 (estrogen receptor 1)
- NR5A1 (nuclear receptor subfamily 5 group A member 1)
- DROSHA (drosha ribonuclease III)
- DAZ1 (deleted in azoospermia 1)
- ENO4 (enolase 4)
- AURKC (aurora kinase C)
- NR1H4 (nuclear receptor subfamily 1 group H member 4)
- ACE (angiotensin I converting enzyme)
- SOD2 (superoxide dismutase 2)
- LHB (luteinizing hormone subunit beta)
- NSUN7 (NOP2/Sun RNA methyltransferase family member 7)
- DAZ4 (deleted in azoospermia 4)
- NOS3 (nitric oxide synthase 3)
- CFTR (CF transmembrane conductance regulator)
- STX2 (syntaxin 2)
- TSC22D3 (TSC22 domain family member 3)
- MTRR (5-methyltetrahydrofolate-homocysteine methyltransferase reductase)
- GPX4 (glutathione peroxidase 4)
- GNAT3 (G protein subunit alpha transducin 3)
- CBL (Cbl proto-oncogene)
- FSHB (follicle stimulating hormone subunit beta)

Link: https://www.disgenet.org/browser/0/1/0/C0917731
